CCR10 chemokine receptor binding
Macaca mulatta, Gene Ontology annotations

Binding to a CCR10 chemokine receptor.

Identifier: GO:0031735
Parent terms: is a CCR chemokine receptor binding
Aspect: molecular function
Evidence codes: IEA electronic annotation

Genes annotated directly (2):
- CCL19 (C-C motif chemokine ligand 19): enables, IEA
- CXCL13 (C-X-C motif chemokine ligand 13): enables, IEA
